Disease: Nematode Infections
Species: Rattus norvegicus
Database: Rat Genome Database disease ontology annotations
Description: Infections by nematodes, general or unspecified.
Identifier: DOID:9002992
Synonyms: Nematoda infectious disease; Nematode Infection
Parent terms: is a parasitic helminthiasis infectious disease
Child terms with annotated genes: Larva Migrans (3); Secernentea Infections (28); Adenophorea Infections (8)
Evidence codes: IEP expression pattern; ISO sequence orthology

Genes annotated directly (11):
- Muc2 (mucin 2, oligomeric mucus/gel-forming): IEP PMID:16689826; ISO PMID:20138044
- Il33 (interleukin 33): ISO PMID:22331917
- Pik3r1 (phosphoinositide-3-kinase regulatory subunit 1): susceptibility, ISO PMID:11850627
- Cyp1a1 (cytochrome P450, family 1, subfamily a, polypeptide 1): IEP PMID:12621079
- Muc13 (mucin 13, cell surface associated): ISO PMID:21155842
- Muc17 (mucin 17, cell surface associated): IEP PMID:16689826
- Il4 (interleukin 4): IEP PMID:17570971
- Muc5ac (mucin 5AC, oligomeric mucus/gel-forming): resistance, IEP PMID:22269441; ISO PMID:20138044
- Il1rl1 (interleukin 1 receptor-like 1): severity, ISO PMID:27697499
- Tnfrsf1a (TNF receptor superfamily member 1A): IEP PMID:20695884
- Muc4 (mucin 4, cell surface associated): IEP PMID:16689826; ISO PMID:21155842

Further genes annotated to more specific terms (31):
- RT1-Ba (RT1 class II, locus Ba)
- Ccl11 (C-C motif chemokine ligand 11)
- Il22 (interleukin 22)
- Aicda (activation-induced cytidine deaminase)
- Mobp (myelin-associated oligodendrocyte basic protein)
- Plau (plasminogen activator, urokinase)
- Foxp1 (forkhead box P1)
- Olig2 (oligodendrocyte transcription factor 2)
- Ifng (interferon gamma)
- Slc6a4 (solute carrier family 6 member 4)
- Mpo (myeloperoxidase)
- Il18 (interleukin 18)
- Il3 (interleukin 3)
- Tlr4 (toll-like receptor 4)
- Mbp (myelin basic protein)
- Tslp (thymic stromal lymphopoietin)
- Tnf (tumor necrosis factor)
- Mag (myelin-associated glycoprotein)
- Slc17a8 (solute carrier family 17 member 8)
- Il6 (interleukin 6)
- Lta (lymphotoxin alpha)
- Il5 (interleukin 5)
- Il10 (interleukin 10)
- Il17f (interleukin 17F)
- Il13 (interleukin 13)
- Il17a (interleukin 17A)
- Il1r1 (interleukin 1 receptor type 1)
- Il2 (interleukin 2)
- Tff2 (trefoil factor 2)
- Prg2 (proteoglycan 2, pro eosinophil major basic protein)
- RT1-Ha (RT1 class II, locus Ha)
